Organism: Gallus gallus
Source: Gene Ontology annotations
Aspect: biological process
Evidence codes: IBA biological aspect of ancestor; IEA electronic annotation

Genes annotated directly (3):
- PARVG (parvin gamma): involved in, IBA
- PARVA (parvin alpha): involved in, IBA
- PARVB (parvin beta): involved in, IBA; IEA

GO term: establishment or maintenance of cell polarity regulating cell shape
Any cellular process that results in the specification, formation or maintenance of a polarized intracellular organization or cell growth patterns that regulate the shape of a cell.
Identifier: GO:0071963
Parent terms: is a establishment or maintenance of cell polarity; is a regulation of cell shape
